GO term: positive regulation of gliogenesis
Species: Mus musculus
Database: Gene Ontology annotations
Description: Any process that activates or increases the frequency, rate or extent of gliogenesis, the formation of mature glia.
Identifier: GO:0014015
Synonyms: up regulation of gliogenesis; up-regulation of gliogenesis; upregulation of gliogenesis
Parent terms: is a regulation of gliogenesis; is a positive regulation of neurogenesis
Regulates: positively regulates gliogenesis
Child terms with annotated genes: positive regulation of glial cell differentiation (59); positive regulation of glial cell proliferation (29); positive regulation of oligodendrocyte progenitor proliferation (6)
Aspect: biological process
Evidence codes: IMP mutant phenotype; ISO sequence orthology

Genes annotated directly (4):
- Sox10 (SRY (sex determining region Y)-box 10): involved in, IMP PMID:15572147
- Synj1 (synaptojanin 1): involved in, ISO
- Sox8 (SRY (sex determining region Y)-box 8): involved in, IMP PMID:15572147
- Il6 (interleukin 6): involved in, IMP (occurs in microglial cell; part of cellular response to lipopolysaccharide) PMID:26134658

Further genes annotated to more specific terms (89):
Pparg, Igf1, Myrf, Tlr2, Ptk2, Tenm4, Rheb, Egr2, Nkx6-2, Flt1, Prkci, Aspa, Clec16a, Tnfrsf1b, Nrg1, Ttbk1, Clcf1, Gfap, Mir219a-2, Il6st, Spint1, Lrp2, Hes1, Qki, Zfp488,
Vim, Tspo, Plag1, Gsx2, Fgf9, Id2, Hdac1, Tnf, Atxn1, Rtn4, Shh, Myc, Ntf3, Egfr, Bag1, Nkx2-2, Trp73, Enpp2, E2f1, Prkch, Cxcr4, Lyn, Mtor, Arrb2, Zfp365,
Nkx6-1, Myb, Rnf112, Il34, Ptn, Notch1, Lta, Clcn2, Hdac2, Actr3, Bmp2, Mir219a-1, Runx2, Dag1, Ppp1cc, Gjc2, Serpine2, Slc7a5, Dicer1, Lif, Mdk, Mag, Trf, Olig2, Ptprz1,
Prpf19, Bin1, Ufl1, Rela, Csf1r, Etv5, Nog, Prmt5, Cysltr1, Il33, Tgfb1, Il1b, Ptpra, Mir23a
